# nucleus (part 9 of 9)

Organism: Mus musculus
Source: Gene Ontology annotations
Aspect: cellular component
Further genes annotated only to more specific terms: 3701
Evidence codes: EXP inferred from experiment; IBA biological aspect of ancestor; IC inferred by curator; IDA direct assay; IEA electronic annotation; IEP expression pattern; IGI genetic interaction; IMP mutant phenotype; IPI physical interaction; ISA sequence alignment; ISO sequence orthology; ISS sequence or structural similarity; NAS non-traceable author statement; TAS traceable author statement

A membrane-bounded organelle of eukaryotic cells in which chromosomes are housed and replicated. In most cells, the nucleus contains all of the cell's chromosomes except the organellar chromosomes, and is the site of RNA synthesis and processing. In some species, or in specialized cell types, RNA metabolism or DNA replication may be absent.

Genes annotated directly: is active in, IBA | located in, IEA, continued:
Stag2, Csrp2, Zfp629, Zbtb9, Pole4, Zfp710, H2ac25, Ybx2, Casz1, Det1, Anapc11, Noto, Ddx31, Tfec, Onecut3, Hnrnpa0, 4930522L14Rik, Irx6, Tigd4, Zxdb, Zfp316, Zfp963, Zfp74, Etv6, Tcerg1,
Zkscan2, Zfp146, Elk4, Tbx10, Rfc2, BC024063, Aurkc, Evx1, Purg, Hoxb6, Foxd1, Gm19965, Usp25, Mkx, Sub1, Fgf11, Tbx19, Zfp280c, Ccnb3, H2al1k, Zfp407, Gm14412, Etv1, Nab1, Nfe2l3,
Gm12258, Tigd3, Zfp808, Hmx3, Tnpo2, Tigd5, Hoxd11, Zfp236, Ppil4, H3f4, Smndc1, Klf14, Zfy1, Zfp780b, Zfp949, Dbp, Zfp282, Tgif2, Pogk, Tox3, Myrfl, Zfp384, Zfp989, Sp8, Obox5,
Sgk1, Slirp, Foxb2, Zfp934, Zfp142, Rfc5, Tarbp2, Zfp988, Gm10778, Sall3, Zbtb8b, Zbtb8a, Tox2, Tspyl4, Zfp141, Zfp998, Mxd4, Zfp619, Cic, Dach2, Zfp787, Barx1, Rhox7a, Pax1, Zfp644,
Duxf1, Nmral1, Aspscr1, Prrx2, G2e3, Zfp260, Prox2, Zfp27, Zfp961, Shox2, Zfp37, Cpsf1, Zfp811, En2, Ccng1, Crebrf, Rhox2c, Aen, Rhox2d, Cdx1, Chd6, Nsmce4a, Adnp2, Celf5, Kdm4b,
Zfp944, Zfp239

Genes annotated directly: is active in, IBA (344):
1110004F10Rik, Actl7b, Actr10, Ago3, Aktip, Alkbh7, Ammecr1l, Ankrd66, Anxa10, Anxa11, Anxa13, Anxa2, Anxa3, Anxa6, Anxa9, Apobec2, Aptx, BC034090, Birc6, Bnip3l, Bora, Brwd3, Btg2, Btg3, Btg4,
C87436, Calb2, Calml3, Ccar1, Ccdc124, Ccdc137, Ccdc69, Ccdc82, Ccnb2, Ccni, Ccnj, Ccnjl, Ccno, Ccnq, Cdk13, Cdk15, Cdk16, Cdk17, Cdk18, Cdkl4, Cdkn3, Cetn1, Cetn4, Chek2, Chm,
Chml, Cks1b, Cks2, Clip1, Clip2, Clip3, Clip4, Cnppd1, Crabp1, Crlf3, Csnk1a1, Csnk1g1, Csnk1g2, Csnk1g3, Cul1, D1Pas1, Dapk1, Dapk2, Ddx19a, Ddx46, Ddx47, Ddx49, Ddx51, Dhx30, Dicer1,
Dmrtc1a, Dnajb3, Dnajb7, Dnase1, Dnase1l1, Dnase1l2, Dtymk, Eef1g, Eif2ak1, Eif2ak3, Eif2ak4, Eif4b, Eif4h, Elf4, Endog, Exog, Fabp12, Fabp2, Fabp3, Fabp6, Fabp7, Fabp9, Fam53c, Fign, Fxr2,
Gamt, Gemin5, Glrx3, Gmcl1, Gpatch1, Gpatch2, Gpatch2l, Gpatch8, Gprasp1, Gsk3a, H2ap, Hace1, Hdhd3, Henmt1, Hfm1, Hsbp1l1, Hspa13, Hspa14, Hspa1l, Hspa2, Hspa4, Iqank1, Irak2, Irak4, Isg15,
Isg20l2, Itpa, Itpka, Jade2, Jade3, Jmjd4, Kdm2a, Khnyn, Kif11, Kif20a, Kpna6, Kpnb1, Leng8, Lin28b, Litafd, Lmo3, Ltv1, Magea1, Magea10, Magea6, Magea8, Mageb11, Mageb16, Mageb18, Mageb2,
Mageb4, Mageb5b, Mageh1, Mapk13, Mcmdc2, Meak7, Mknk1, Mknk2, Mob1a, Mob3a, Mob3b, Mob3c, Mrpl44, Msh5, Mt4, Ncapg, Nktr, Nsun2, Nudt10, Nudt11, Nudt16l2, Nudt4, Nynrin, Obox2, Optn,
Oxr1, Pabir2, Pabpc1l, Pabpc4l, Padi1, Padi2, Padi3, Pafah1b1, Pald1, Pank4, Pard6g, Parp11, Pcbp3, Pcbp4, Pdcd2, Phf2, Phf24, Phlda1, Pithd1, Pkib, Pkig, Pkp4, Pla2g4a, Plk2, Plk4,
Plk5, Pmp2, Pnldc1, Pno1, Pop7, Potefam3a, Pp2d1, Ppcs, Ppef1, Ppef2, Ppif, Ppig, Ppm1b, Ppm1f, Ppm1n, Ppp1r11, Ppp2r1b, Ppp2r5b, Ppp2r5e, Ppp6r1, Ppp6r2, Prkab2, Prkag2, Prkag3, Prkra,
Prmt9, Psmd1, Psmd13, Psmd14, Psmd2, Psmd4, Psmd6, Psmd8, Psmg1, Pspc1, Ptges3, Ptges3l, Ptms, Ptp4a2, Ptpn12, Pttg1ip2, Pus7l, Rad54b, Rai2, Ralyl, Rangap1, Rbbp6, Rbm15b, Rbm26, Rbm27,
Rbms3, Rbp1, Rbp2, Rbp7, Rcan2, Rcan3, Rexo4, Rexo5, Riok2, Rmnd5b, Rragb, Rreb1, Rrn3, Rrp1, Rsph1, Rtca, Rtf2, Sbno2, Scgn, Semp2l1, Semp2l2a, Semp2l2b, Senp5, Sirt3, Slc4a1ap,
Srrd, Srsf4, Stk33, Stox2, Swt1, Synpo, Tal2, Tbcb, Tceanc, Tcerg1l, Tdpoz9, Tesk1, Thap2, Themis3, Thumpd1, Tldc2, Tnks, Tob2, Traip, Trdmt1, Trib2, Trmt10b, Trmt10c, Trmt9b, Tsr2,
Tsr3, Ttbk1, Ttk, Tubg1, Tubg2, Txndc2, Uba1y, Uba6, Ube2c, Ube2e2, Ube2u, Ube3d, Ube4a, Ubn2, Usp13, Usp24, Usp28, Usp29, Usp30, Usp34, Usp35, Usp36, Usp40, Usp42, Usp9x,
Usp9y, Wbp2nl, Wdr38, Wdr70, Xrn1, Yod1, Zbed3, Zc3h11d, Zc3h12b, Zc3h12c, Zcchc18, Zcwpw2, Zfp385a, Zfp608, Zfp646, Zfp688, Zfp804b, Zfp993, Znhit6

Genes annotated directly: is active in, IBA | located in, IEA; ISO (157):
Zfp738, Zbtb5, Jpt1, Sap18, Ssxb16, Sumo3, Rfx3, H2bc26, Mvp, Edf1, H2ac23, Elk1, Kif23, Zfp664, Akap8l, Bag4, Zfp600, Larp6, Yeats4, Clp1, Alyreffm3, Atad2b, Hspa5, Lig3, Gtf3c1,
Chd3, Zbtb4, H2bc3, H2ac7, Phf23, Arrb1, Csrp1, St18, Cebpz, Ssxb15, Pttg1ip, H2ac20, Zfp786, Papola, Gm14401, Foxj2, Spopfm3, Ube2z, Cmpk1, Mettl22, H2ab2, Mapkapk3, Usp18, Rnf40, Psmd10,
Dnajb8, Gtf3c2, Adrm1b, Trib1, Pds5a, Gchfr, H2bc9, Sox12, H2ac24, Cdkn2b, Fsbp, Sfpq, Srsf6, H2bc21, H2ab1, Tex10, Zfp105, Tspyl2, Kdm5b, Ssxb14, Nek2, Tnfaip3, Sp110, Tmem250, Alyreffm1,
Hic1, H2ac15, Arhgef5, Tbx22, Shld2, Foxp4, Mycs, H2ac6, Nosip, Atad2, Fubp1, Baz2b, Ssxb6, Eif6, Cenpa, Api5, Senp7, Zfp689, Duxf3, Ssxb8, Gfi1b, U2surp, H2bc22, Satb1, H1f10,
Las1l, H2bc12, Twist2, S100a6, Zfp268, Mtdh, Ppp1cc, H2ac10, Ptma, H3c13, Maea, H2ac22, Cggbp1, Ecd, H2az2, Anxa4, H2ac11, H2ac8, Rbm10, Kdm4a, Pank2, Top3b, Nsfl1c, Myef2, Tfcp2,
Phc3, S100a5, Pank3, Rbm38, Zfp1005, Cdk6, Nkap, Cdk12, Bcl3, Nol9, Zmynd8, Ppp2r5a, Cdkl5, En1, Rnf20, Zfp292, Khdrbs3, H2bc14, Mdn1, Ube2v2, Sumo2, Nr3c2, Macroh2a2, Smarcd1, H2ac4,
H2ab3, Senp3, Nr2f6, Trmt112, Usf1, Irf9, H2ac13

Genes annotated directly: is active in, IBA; ISO | located in, ISS; IEA; ISO (16):
Banf1, Ccnf, Csnk2a1, Cul5, Exo1, Foxo4, Ints11, Pus7, Rtcb, Trub1, Ubr5, Usp1, Usp10, Usp15, Wdr4, Zc3h14

Genes annotated directly: located in, IEA; ISO (348):
Gtf2f1 Exosc4 Nudt12 Exosc7 Nt5c Abi1 Txk Mphosph6 Pdcd11 Rnf216 Dis3 Mylk2 Stap1 Tcfl5 Aqr Gtf3c5 Dlg1 Dusp10 Cwf19l1 Ptpn6 Mgrn1 Amigo2 Dhx16 Prdx5 Imp3
Rps6ka1 Rnps1 Ndrg1 Umps Rps18 Acad9 Klhdc10 Cd74 Mier3 Sdr16c5 Acacb Faap20 Zyx Med20 Vps25 Mrpl19 Zfp341 Gtf2a2 Asb10 Polr3a Commd10 Acd Exosc9 Mmp14 Ssxb2
Pfkm Rars1 Fbp1 Nxf3 Zmiz1 Nek6 Gapdhrt Med25 Med21 Rcor1 Fhl1 Fam47e Rpl30 Arhgap35 Tacc2 Msantd4 Rtf1 Exosc8 Junb 2200002D01Rik Exosc10 Ncapd3 Srp14 Msl3l2 Tyk2
Ikzf4 Psmc3ip Med10 Gch1 Eif1 Ralgds Ocrl Sapcd2 Bend2 Exosc2 Dip2b Telo2 Vps4a Fer Pip4k2b Zfp9 Rbmyf9 Aplp2 Ccdc62 Nampt Agfg1 Ccs Rpl22 Gapdhrt2 Tmem115
Eif3e Sp140 Tuba1c Mier1 Ybey Cutc Becn1 Dact1 Arfgef1 S100a11 Orc4 Serpinb3c Kif14 Tead4 Utp18 Tnik Htra2 Scrn1 Ruvbl1 Ell Rps25 Tfap4 Prss23 Mcc Med14
Calr Zfp397 Zfp729a Cdc5lrt9 Chchd3 Sart1 Ssxb1 Ywhag Duxf4 Gfi1 Kmt2e Isoc2b Ramacl Tnni2 Rhox10 Tent4a Pms1 Ergic2 Eid2b E2f3 Dkc1 Zcchc8 Med15 Zfp777 Hnrnph3
Pan2 Rhox11 Ssxb13 Rasd1 Fancm Ube2t Urgcp Uckl1 Trrap Med17 Strip1 Nme8 Leo1 Rerg Ctdsp1 Actr8 Yy2 Akap17a Fhod1 Rpl15 Ptpre Pdzd2 Med18 Snf8 Tada1
Sgta Mvb12b Ywhab Thoc2l Prr14 Strbp Dync1i1 Lrr1 Cacna1a Mbd3l2 Med26 Rbmyf1 Chuk Stc1 Chd9 Fgfr1 Ddx23 Sfrp4 Trerf1 Polr2m Usp31 Erbb4 Ubiad1 Wdfy1 Hax1
Med30 Nudc 1700009N14Rik Med22 Cdkn2d Cdc5lrt8 Oser1 Mtmr2 Ddx39b Septin12 Tert Med12 Med13 Selenbp2 Ccny Rbmyf6 Fanca Psmc6 Med4 Med28 Rsf1 Pole Cdkn2c Exosc5 Rps27l
Slc11a2 Rbm14 Rnf38 Fstl3 Snx6 Gcdh Cep350 Arid1a Med9 Smarce1 Pink1 Hnrnpa3 Zfp438 Prkd2 Commd9 Commd6 Spopfm2 Cops7a Cotl1 Upf2 Scand1 Ssxb3 Zbtb21 Mier2 Parpbp
Aimp1 Gle1 Ifi207 Sir2l1 Exosc3 Septin2 Wdr20 Med29 Poli Gtf2f2 Dhx38 Pot1b Exosc6 Cmip Fgf10 Spc24 Naa15 Rai14 Nxt1 Zfp78 Paf1 Med24 Supt7l Selenbp1 Ctdp1
Ssxb9 Wdr18 Rpl4 Rbmx Mat2b Spata22 Med23 Gm7324 Med19 Zbtb40 Ssxb5 Ciapin1 Exosc1 Rhox12 Arhgap19 Fzr1 Med7 Atxn7l3 Snrpc Med31 Serpinb3b Smim45 Cyfip2 Taf15 Gtf3c4
Cwf19l2 Ssxb10 Sbds Ethe1 Rpa3 Vps4b Ring1 Mapkbp1 Adap1 Tnni3k Epn3 Dgkq Ywhaq Smox Zbtb38 Pot1a Supt16 Nfu1 Pibf1 Csprs Rps7 Wars1 Cep43 Med8 Orc2
Dnajc7 Aspm Dhx35 Tsc2 Pinx1 Actr5 4930453N24Rik Crygc Tbl1x Nanos2 Supt3 Isoc2a 1810009A15Rik Svil Keap1 Arrb2 Ndufaf3 Cd2bp2 Med11 Glmp Rps13 Tctn3 Hat1

Genes annotated directly: located in, ISO (202):
Ide, Akap17b, Slfn8, Gstp2, Nudt6, Akr1cl, Tcp10a, Gm21095, Cfap74, Gstp3, Gm29554, Gm5935, Septin7, Klk1, Sacs, Afg2a, Klk1b16, Adcy3, BC051665, Abi2, Plscr1l1, Akr1c20, Nscme3l, Pin1rt1, Serpinb9h,
Cycs, Gm21996, Gm14525, Ct45a, Srp54a, Magea14, Cdc14b, C2cd4a, Iscu, Dhrs4, Fbxl19, Fubp3, Gm2012, Rab6a, Mmp3, Tmem72, Lmo7, Pfdn4, Klk1b21, Serpinb9f, Gpr50, Srp54c, Gm5169, Gm29866, Serpinb9g,
Ndufaf6, Cwc22rt3, Klk1b3, Cabp1, Cpe, Klk1b5, Bnipl, Akap6, Nkrf, Add1, Xlr, Gm773, Gbp2b, S100a1, Pip, Gm6121, Krr1, Bri3, Serpinb3d, Gtf3c3, Tpt1, Klk1b22, Gm2030, Pisd, Egfbp2,
Klk1b11, Magea2, Ctsm, Rps27, Gtpbp3, Peg12, Mipol1, Erbin, Klk1b9, Akr1c18, Gm21117, Pabpc6, Gm20820, Trpv1, Clcc1, Slfn4, Niban2, Defb34, Gm1993, Cpd, Rps6, Dlc1, Cts8, Pgam1, Cts3,
Akr1c19, Gm28510, Zfc3h1, Gm21858, Rpl5, Bcl2l12, Trak2, Dhrs2, Fgf18, Rgs4, Serpinb9, Txnip, Serpinb9c, Prdx6, Defb15, Acad11, Klk1b24, Fat1, Sod3, Eaf1, Gm29276, Bloc1s2, Pex19, Stx1b, Gm20911,
Gm21294, Akr1c21, Tslp, Jak1, Scrib, Magea9, 3830403N18Rik, Trim52, Akr1c6, Rps6kb1, Prdx6b, Gm20824, Serpinb9d, Sval2, Pasd1, Nphp4, Gm28961, H2bw2, Gm10488, Slfn3, Cmah, Slc52a3, S100a7a, Klk1b8, Gm6525,
Gm28102, Pxk, Pmaip1, Trim14, Serpinb9e, Pabpc4, Syne2, Nos1ap, Rpl10l, Gm4297, Gm5934, Gm28919, Begain, S100a13, Cenpe, Alox8, Gm20890, Akr1c13, Ptgr1, Rnf113a2, Tcp10c, Ctsj, Akr1c12, Gbp3, Gbp2,
Gbp7, Klk1b26, Gm5168, Klk1b1, Septin4, Slfn2, Tcp10b, Rnf113a1, Adcy1, Serpinb9b, Klk1b27, Acp3, Rpl10, Pnn, Myzap, Pgbd1, Slc5a5, Stx3, Strn3, Heca, Serpinb3a, Dctpp1, Prcc, Klk1b4, Akr1c14,
Gnas, Gja1

Genes annotated directly: located in, ISS; IEA; ISO (615):
Abhd14b, Acbd6, Actn4, Actr2, Actr3, Actr6, Adra1a, Ahctf1, Ahcy, AI597479, Akap13, Akna, Aldh7a1, Alkbh3, Alkbh5, Anapc4, Anapc5, Anapc7, Angel1, Ap5z1, Appl1, Aqp1, Arhgap11a, Ark2n, Arl2,
Arl3, Armc8, Arpc1b, Arpc3, Arpc4, Arpc5, Ascc2, Aspa, Atosb, Aunip, Azin2, Bax, BC005624, Bcas2, Bcas3, Bcl10, Bend3, Bhmt, Bicra, Bok, Brd8, Btbd8, Bud13, Bud23, C1qbp,
Cactin, Camk1d, Camk2n2, Camkk2, Camkmt, Capn3, Casp6, Casp8ap2, Catip, Cbs, Ccdc117, Ccdc134, Cdadc1, Cdc14a, Cdc27, Cdc40, Cdc73, Cdk5rap3, Cfap20, Cftr, Champ1, Chchd1, Chp1, Chp2, Chtf8,
Ciao2b, Cibar1, Ciita, Cinp, Clic3, Cln3, Clstn1, Commd1, Commd3, Commd4, Commd8, Cops3, Cops4, Cops6, Cops9, Coxfa4l3, Cpne1, Cpne3, Cpne7, Cpsf3, Cpsf7, Crcp, Crebzf, Crnkl1, Csnk2b,
Cstf1, Cstf2, Ctnna1, Ctnna2, Ctps2, Ctsg, Cwc15, Cwc22, Cwc25, Dazap2, Dcaf12, Dcaf8, Dcp1a, Dcp2, Ddx1, Ddx24, Ddx28, Ddx6, Dgki, Dhcr24, Dhx8, Dld, Dlst, Dna2, Dnaaf4,
Dnajb2, Dnajc2, Dnajc21, Dnttip2, Dock10, Dok1, Dph3, Drg1, Drg2, Dsg1a, Dsg1b, Dsg1c, Dsp, Dtwd2, Dtx3, Dus1l, Dusp18, Dusp21, Dynll1, Ecsit, Edc4, Eef1a1, Eef1akmt2, Efcab6, Eif4ebp3,
Eif4g1, Elac2, Elp1, Elp2, Elp4, Elp6, Eml3, Emp2, Erbb2, Ercc4, Ercc6l2, Erich6, Esrp1, Esrp2, Etaa1, Extl3, Faap100, Fam107a, Fam110c, Fam193a, Fam98b, Fasl, Fbxl17, Fbxl5, Fbxo45,
Fermt2, Fh1, Fhit, Firrm, Flad1, Flywch1, Fra10ac1, Ftsj1, Fyn, G3bp1, Gapdh, Gatad2a, Gatad2b, Gcat, Gdf15, Gemin8, Glrx2, Glyr1, Gm29797, Gnb1l, Gon7, Gpatch3, Gper1, Gpkow, Gpn1,
Gpn3, Gpr158, Gpr88, Grap2, Grb2, Grwd1, Gskip, Gstp1, Gtf2e1, Gtf2e2, Gtf2h2, Gtf2h3, Gtf2h4, Gtf3c6, Gtpbp4, Hap1, Hapstr1, Hapstr2, Hcfc2, Hdac10, Herc2, Hint3, Hpd, Hrob, Hsp90ab1,
Hspb3, Htatsf1, Hus1, Hypk, Ice1, Ier2, Ier5, Iffo1, Ift38, Igfbp5, Ikbkb, Ikbke, Ikzf5, Il1a, Ilk, Impdh1, Impdh2, Inava, Inca1, Ino80b, Inpp4a, Inpp5k, Ipo9, Iqsec1, Isy1,
Itgb1bp1, Jmjd1c, Jmjd7, Kank1, Kansl1, Kansl2, Kansl3, Kars1, Katnbl1, Knl1, Knstrn, Krt14, Lage3, Lbr, Lhpp, Limd2, Loxl2, Loxl3, Lrp1, Lrwd1, Lsm11, Lsm2, Lsm3, Lsm5, Lsm6,
Lsm7, Lsm8, Luc7l3, Lyar, Lyrm4, Macrod1, Macrod2, Mad1l1, Malt1, Map2k6, Mapkap1, Mau2, Mblac1, Mbnl2, Mcmbp, Mcrip1, Med16, Med27, Mefv, Mepce, Mettl21c, Mettl4, Mettl5, Mettl6, Mfap1a,
Mfap1b, Mfap3l, Mical2, Mical3, Mis18bp1, Mlh1, Mms19, Mms22l, Mn1, Mocs2, Mrfap1, Mtrex, Myd88, Myh9, Myo1c, Myo6, Mypn, Naa10, Naa30, Naa38, Naa50, Nabp2, Naf1, Nav2, Ncoa4,
Nek9, Nf1, Nfrkb, Nme2, Nme7, Nmi, Nol12, Nop2, Nrde2, Nsrp1, Ntmt1, Ntmt2, Nuak1, Nudt1, Nutm1, Ofd1, Oga, Ogdh, Olfm2, Orc3, Osgep, Otud4, Otud5, Palb2, Pan3,
Parl, Parp3, Pcid2, Pcyt1a, Pdc, Pdcd6, Pdgfc, Pdlim4, Pdzd7, Peg10, Pfdn2, Phf20l1, Picalm, Pidd1, Pik3c2a, Pimreg, Pip4k2a, Pir, Pkdrej, Pkn1, Plekha1, Plekho1, Plrg1, Plscr4, Pltp,
Pms2, Pnma5, Pold1, Pold2, Polr1c, Polr1d, Polr2d, Polr2e, Polr2g, Polr2h, Polr2i, Polr2k, Polr2l, Polr3b, Polr3c, Polr3f, Polr3h, Pou2af3, Ppid, Ppie, Ppil1, Ppm1d, Ppm1h, Ppp1r13l, Ppp1r16b,
Prc1, Preb, Prepl, Prkrip1, Prmt7, Prpf3, Prpf31, Prpf38a, Prpf4, Prpf8, Psmc5, Ptov1, Ptpn11, Ptpn14, Ptpn23, Ptprn, Puf60, Rab28, Rad23a, Ralbp1, Ramac, Ranbp3, Rap1gds1, Rapgef5, Rbm12,
Rbm22, Rbm3, Rbm45, Rbmx2, Rbmxl2, Rbpms, Rbpms2, Recql, Rexo2, Rgs6, Rgs8, Rida, Rmdn3, Rmp24, Rnf10, Rnf114, Rnf115, Rnf187, Rnf220, Rnf34, Rock2, Rpl23a, Rplp0, Rprd1a, Rprd1b,
Rps6ka2, Rps6ka3, Rps6ka4, Rpusd4, Rrm1, Rrm2b, Rsrp1, Rtraf, Rusc1, Ruvbl2, Rwdd3, Saal1, Sars1, Sav1, Saxo6, Sde2, Sem1, Sephs1, Serf1, Setx, Sf3a1, Sf3b4, Sf3b5, Sgf29, Sh3bgrl3,
Sh3bp1, Sh3rf2, Shfl, Shoc2, Siah1a, Siah1b, Siah2, Skap1, Skic2, Skic3, Skic8, Skp2, Slc39a9, Slu7, Smarcal1, Smcr8, Smg5, Smg6, Smg7, Smu1, Smurf2, Snrk, Snrnp200, Snrnp40, Snrpa1,
Snrpb2, Snrpd2, Snrpe, Snrpf, Snrpg, Snu13, Spaca9, Spata2, Spata4, Spdl1, Spg11, Spin4, Spmip6, Spryd4, Srbd1, Srgap2, Srrm2, Ssu2, Stambp, Stk24, Stk36, Stk38, Strada, Stradb, Styx,
Sult2b1, Supt5, Supv3l1, Taf1, Taf4b, Tasl, Tceal7, Tdp2, Tent4b, Tent5b, Tent5c, Tfpt, Tgfb1, Tgfbr1, Tgm2, Thoc6, Thoc7, Tigar, Tmem8b, Tnfaip8l2, Tonsl, Tor1aip1, Tpr, Traf4, Traf6,
Trak1, Trappc12, Trappc2, Trim27, Trim39, Trim41, Trim68, Trim69, Triobp, Trip6, Trir, Trpm6, Ttc3, Ttll12, Ttll5, Tulp3, Uba5, Uba7, Ube2b, Ube2l3, Ube2o, Ube2ql1, Ubl4a, Ubxn6, Uchl5,
Ufd1, Ufl1, Upf1, Usp16, Usp21, Usp49, Usp50, Vcpip1, Wapl, Was, Wdr26, Wdr37, Wdr48, Wdr62, Wwc1, Xab2, Xpo7, Xrcc3, Yju2, Ywhae, Zbtb1, Zbtb14, Zbtb35, Zbtb49, Zcchc9,
Zdhhc20, Zfp281, Zfp346, Zfp422, Zfp618, Zfp639, Zfp687, Zgrf1, Zmat2, Zmat3, Zmiz2, Zmym2, Zmym3, Zranb3, Zwint

Genes annotated directly: is active in, IBA | located in, ISS; IEA; ISO (348):
Actrt1, Adi1, Afg2b, Airim, Ak9, Alkbh6, Alkbh8, Alyref2, Ammecr1, Anxa1, Apbb3, Apobec1, Arih1, Armc12, Arpc2, Ascc1, Ascc3, Bag3, Bccip, Bcorl1, Birc2, Birc3, Birc5, Birc7, Bola2,
Brd9, Brpf1, Brpf3, Cand1, Carnmt1, Cby1, Ccdc174, Ccne2, Cdc6, Cdc7, Cdin1, Cdk19, Cdk2ap1, Chchd2, Chct1, Chd1l, Chfr, Cib1, Cmtr1, Cmtr2, Cnot12, Cnot6l, Cramp1, Crbn, Creb3,
Cryaa, Cryab, Cst11, Cyren, Dbr1, Dcps, Dcun1d1, Dcun1d2, Dcun1d3, Dcun1d4, Ddx10, Ddx17, Ddx42, Def6, Depdc1a, Dhx36, Dlgap5, Dlx4, Dnajc8, Dnajc9, Dnd1, Dnph1, Donson, Dtl, Dtwd1,
Dusp1, Dusp12, Dusp4, Dxo, Dyrk1b, Dyrk2, Dyrk3, Ebf3, Ecpas, Egln1, Egln2, Egln3, Ehf, Eif2ak2, Elac1, Elp3, Elp5, Esco1, Esco2, Exd2, Exo5, Ezhip, Faf1, Fam111a, Fam193b,
Fam53b, Fan1, Fau, Fbh1, Fbxo5, Fgf2, Flcn, Fmn2, Foxe1, Foxl1, Foxr1, Gatad1, Gid8, Gsx2, H1f2, H1f3, H1f5, H3c1, Habp4, Heyl, Hic2, Hikeshi, Hinfp, Hirip3, Hlf,
Hnrnpul1, Hoxa10, Hp1bp3, Hpf1, Hsf4, Hspa1a, Hspb2, Hspb6, Hspb7, Hspb8, Hspb9, Ifi35, Igf2bp2, Ik, Ikbkg, Ilrun, Ing5, Inka1, Inka2, Ipmk, Irf2bpl, Irf4, Itpkc, Jpt2, Jup,
Kctd1, Kdm2b, Kdm5d, Kdm8, Kif18a, Kif18b, Klf1, Klf13, Klf7, Klhl15, Kmt5a, Kpna1, Kpna2, Kpna3, Lancl2, Ldb2, Limd1, Lin28a, Litaf, Mad2l2, Mafg, Mapk15, Mastl, Mbd5, Mbd6,
Mcm8, Meox2, Mettl16, Mettl18, Mkks, Mob1b, Mplkip, Mrnip, Msh6, Mtpn, Mxd1, Mycbp, Naa40, Nacc1, Nacc2, Ncbp1, Ncbp2, Ncbp3, Nek11, Nlrp1a, Nr0b2, Nrl, Nsmce2, Nudt16, Nudt16l1,
Nudt3, Nudt5, Nupr1, Nupr2, Nvl, Osr1, Otud7b, Pabir1, Papolg, Parp10, Pask, Patl1, Paxx, Pcif1, Pclaf, Pcnp, Pds5b, Phf1, Phf13, Phf8, Pkp2, Plk1, Plk3, Pnkp, Pnrc2,
Pogz, Polb, Poldip2, Polh, Poll, Pou2af2, Ppargc1b, Ppia, Ppm1e, Ppp1r13b, Prdm11, Prdm5, Primpol, Prmt2, Prmt2ip, Prmt3, Prr11, Prr7, Psip1, Ptp4a1, Ptpa, Pus10, Pwwp2a, Pwwp3a, Qtman,
Racgap1, Rassf1, Rbm5, Rchy1, Recql4, Recql5, Rgs12, Rita1, Rmnd5a, Rnf126, Rnf168, Rnf169, Rnf25, Rnmt, Rpap2, Rraga, Rragc, S100a4, S100pbp, Sack1g, Safb, Samhd1, Scaf4, Senp1, Serbp1,
Sergef, Setd6, Slf2, Smg1, Sod1, Spib, Spop, Sprtn, Sra1, Srpk1, Srpk3, Ss18l1, Stard9, Stk17b, Tdrd3, Tesk2, Tex264, Thap1, Tlk1, Tnks2, Tprkb, Trmt10a, Trp53bp2, Trp53inp2, Tshz3,
Ttbk2, Uba1, Ubap2, Ubap2l, Ube2e1, Ubl5, Ubxn2a, Uhmk1, Uri1, Urm1, Usb1, Usp17lc, Usp17ld, Usp17le, Usp26, Usp3, Usp37, Usp38, Usp39, Usp48, Usp5, Vrk2, Wbp2, Wdr20rt, Wdr5b,
Wdr76, Whr1, Xiap, Xpo5, Xrra1, Zc4h2, Zfhx3, Zfp12, Zfp354a, Zfp385b, Zfp451, Zfp513, Zfp523, Zfp574, Zfp580, Zfp655, Zfp668, Zfp750, Zgpat, Zkscan3, Zmynd11, Znhit3, Zup1

Genes annotated directly: located in, ISS; IEA (76):
Appbp2, Arpc1a, Atosa, Btbd10, Ca9, Ccdc97, Cfap36, Cgrrf1, Clic4, Cmya5, Cplx2, Cse1l, Dck, Dcp1b, Ddx59, Derpc, Dusp11, Eif5a2, Fancf, Fbxl4, Fsd2, Fundc2, Gbp4, Gen1, Gnai1,
Gyg1, Ifi214, Ifih1, Inppl1, Kctd10, Kctd13, Kctd5, Kif22, Klhl7, Kntc1, LTO1, Mindy3, Nemf, Nopchap1, Nploc4, Npm3, Nrbf2, Ogfod1, Phlpp2, Pik3r5, Polr3k, Psmc4, Rad51b, Rae1, Secisbp2,
Sgo2a, Smug1, Snx20, Socs1, Spdye4a, Spin2c, Srsf3, Srsf7, Ssna1, Tenm1, Thap4, Tincr, Trim45, Trim47, Ttn, Ubqln1, Ubr4, Vrtn, Xpo6, Yju2b, Ypel5, Zc3h10, Zc3h15, Zfp277, Zfp593,
Zfp622

Genes annotated directly: is active in, IBA | located in, ISO; IEA (22):
- Agap2 (ArfGAP with GTPase domain, ankyrin repeat and PH domain 2)
- Alx3 (aristaless-like homeobox 3)
- Calm1 (calmodulin 1)
- Calm2 (calmodulin 2)
- Calm3 (calmodulin 3)
- Camta2 (calmodulin binding transcription activator 2)
- Cc2d1a (coiled-coil and C2 domain containing 1A)
- Cc2d1b (coiled-coil and C2 domain containing 1B)
- Ccnl2 (cyclin L2)
- Cdip1 (cell death inducing Trp53 target 1)
- Cdk10 (cyclin dependent kinase 10)
- Cirsr (corepressor of RBPJ and splicing regulator)
- Commd5 (COMM domain containing 5)
- Csrp3 (cysteine and glycine-rich protein 3)
- Fgf12 (fibroblast growth factor 12)
- Fibp (fibroblast growth factor (acidic) intracellular binding protein)
- Gprasp2 (G protein-coupled receptor associated sorting protein 2)
- Irf2bp2 (interferon regulatory factor 2 binding protein 2)
- Lats2 (large tumor suppressor 2)
- Zfp367 (zinc finger protein 367)
- Zfp395 (zinc finger protein 395)
- Zfp804a (zinc finger protein 804A)

Genes annotated directly: located in, IEA; ISS; ISO (34):
- Gadd45gip1 (growth arrest and DNA-damage-inducible, gamma interacting protein 1)
- Sf3b2 (splicing factor 3b, subunit 2)
- Setmar (SET domain without mariner transposase fusion)
- Hexim2 (hexamethylene bis-acetamide inducible 2)
- Eloa (elongin A)
- Ino80 (INO80 complex subunit)
- Wbp4 (WW domain binding protein 4)
- Cfap68 (cilia and flagella associated protein 68)
- Meaf6 (MYST/Esa1-associated factor 6)
- Rad1 (RAD1 checkpoint DNA exonuclease)
- Ppp1r10 (protein phosphatase 1, regulatory subunit 10)
- Orc5 (origin recognition complex, subunit 5)
- Kmt2d (lysine (K)-specific methyltransferase 2D)
- Dmap1 (DNA methyltransferase 1-associated protein 1)
- Polr3e (polymerase (RNA) III (DNA directed) polypeptide E)
- Rfwd3 (ring finger and WD repeat domain 3)
- Taf2 (TATA-box binding protein associated factor 2)
- Polr2f (polymerase (RNA) II (DNA directed) polypeptide F)
- Zw10 (zw10 kinetochore protein)
- Ddx54 (DEAD box helicase 54)
- Snupn (snurportin 1)
- Ercc5 (excision repair cross-complementing rodent repair deficiency, complementation group 5)
- Npas2 (neuronal PAS domain protein 2)
- Sf3a3 (splicing factor 3a, subunit 3)
- Inip (INTS3 and NABP interacting protein)
- Mdm4 (MDM4 regulator of p53)
- Htt (huntingtin)
- Rpa2 (replication protein A2)
- Bud31 (BUD31 homolog)
- Mcm10 (minichromosome maintenance 10 replication initiation factor)
- Sesn1 (sestrin 1)
- Ssrp1 (structure specific recognition protein 1)
- Ash1l (ASH1 like histone lysine methyltransferase)
- Khdc4 (KH domain containing 4, pre-mRNA splicing factor)

Genes annotated directly: located in, ISS; ISO (11):
Rtkn2, Adra1b, Magi2, Ppt1, Pde4dip, Tyro3, Hnrnph1, Pdgfrb, Brcc3dc, Flna, Adam19

Genes annotated directly: is active in, ISO | located in, ISS; IEA; ISO (17):
- Ddx39a (DEAD box helicase 39a)
- Ints12 (integrator complex subunit 12)
- Nme1 (NME/NM23 nucleoside diphosphate kinase 1)
- Prmt6 (protein arginine N-methyltransferase 6)
- Nedd4 (neural precursor cell expressed, developmentally down-regulated 4)
- Xpo4 (exportin 4)
- Ints2 (integrator complex subunit 2)
- Ints5 (integrator complex subunit 5)
- Rasl2-9 (RAS-like, family 2, locus 9)
- Fbxo11 (F-box protein 11)
- Pphln1 (periphilin 1)
- Ints10 (integrator complex subunit 10)
- Rcc1 (regulator of chromosome condensation 1)
- Lig4 (ligase IV, DNA, ATP-dependent)
- Mettl1 (methyltransferase 1, tRNA methylguanosine)
- Oas1a (2'-5' oligoadenylate synthetase 1A)
- Smad6 (SMAD family member 6)

Genes annotated directly: located in, ISO; IEA (16):
Aipl1, Als2, Bclaf1, Ca3, Cad, Cdkn2a, Cstb, Dcaf6, Dmd, Eif4a3l1, Eif4a3l2, Pgam2, Ppan, Prdx1, Upf3a, Wls

Genes annotated directly: is active in, IBA; IEA; ISO | located in, ISS; IEA; ISO (13):
Psmb4 Psmb2 Psmb3 Psma3 Nr6a1 Psma5 Psmb5 Psmb7 Psmb1 Ipo4 Psma1 Psma7 Psmb6

Genes annotated directly: located in, ISS (10):
- Cxadr (coxsackie virus and adenovirus receptor)
- Eef2 (eukaryotic translation elongation factor 2)
- Frat2 (frequently rearranged in advanced T cell lymphomas 2)
- Mup11 (major urinary protein 11)
- Mup2 (major urinary protein 2)
- Mup3 (major urinary protein 3)
- Mup4 (major urinary protein 4)
- Mup5 (major urinary protein 5)
- Serf2 (small EDRK-rich factor 2)
- Tenm2 (teneurin transmembrane protein 2)

Genes annotated directly: is active in, ISO | located in, ISO (11):
Ang2, Ang3, Ang4, Ang5, Ang6, Oas1c, Oas1d, Oas1e, Oas1f, Oas1h, Pramel13

Genes annotated directly: is active in, IBA | located in, ISS; ISO (7):
Mt1 Hnrnpk Mt2 Srarp Jmjd8 Cpeb2 Hspa8

Genes annotated directly: located in, ISO; ISS; IEA (12):
Appl2, Brsk1, Clspn, Dgcr8, Dnajc17, E2f6, Mex3d, Naa20, Ndc80, Ppil2, Rab3ip, Tpx2

Genes annotated directly: located in, IEA; ISS (4):
- Eme2 (essential meiotic structure-specific endonuclease subunit 2)
- Morf4l1 (mortality factor 4 like 1)
- Sgo1 (shugoshin 1)
- Slx4 (SLX4 structure-specific endonuclease subunit)

Genes annotated directly: is active in, IBA | located in, IEA; ISS; ISO (27):
Rhno1 Setdb2 Ticrr Sfmbt2 Xrcc1 Eid3 Rxrb Coprs Asf1b Bkgd Nsd3 Etv5 Fam50a Ublcp1 Rfx2 Sfmbt1 Trip4 Zfp711 Asf1a Rarb Gcfc2 Sf3b3 L3mbtl1 Rad17 Adrm1
Rxrg Kat6b

Genes annotated directly: is active in, IBA | located in, ISS; IEA (39):
Ubxn2b, Zfp827, Drgx, Setd7, Morc4, Ss18, Cenpb, Hspa4l, Zfp692, Tma16, Fosl1, Brf2, Eya4, Prkacb, Parp12, Ccna1, Cnot6, Ripply1, Foxi2, Zbtb48, Bhlhb9, Ripply3, Zfp768, Nrf1, Rad54l,
Camta1, Chaf1a, Phf7, Rbm24, Cxxc5, Gmnc, Trmt6, Ripply2, Atmin, Trmt61a, Dpf3, Cetn2, Ttf2, Chaf1b

Genes annotated directly: is active in, IBA | located in, ISO (33):
Apbb2, Apobec3, Aurka, Baz2a, Bex6, Cdkl3, Coq7, Dyrk4, Hspa1b, Magea4, Magea5, Mplkipl1, Msh3, Nlrp1b, Nlrp5, Nos1, Nos2, Oaz1, Pin4, Ptp4a3, Tdpoz1, Tdpoz2, Tdpoz3, Tdpoz4, Tdpoz5,
Tdpoz8, Uba3, Ubtf, Usp17la, Usp17lb, Zc3h11a, Zc3h12d, Zfp408

Genes annotated directly: is active in, ISS; ISO | located in, ISS; IEA; ISO (8):
- Ints4 (integrator complex subunit 4)
- Ints7 (integrator complex subunit 7)
- Ints3 (integrator complex subunit 3)
- Casp7 (caspase 7)
- Thumpd2 (THUMP domain containing 2)
- Ints9 (integrator complex subunit 9)
- Ctps1 (cytidine 5'-triphosphate synthase 1)
- Ints6 (integrator complex subunit 6)

Genes annotated directly: is active in, IBA | located in, ISO; ISS; IEA (9):
- Btg1 (BTG anti-proliferation factor 1)
- Nmd3 (NMD3 ribosome export adaptor)
- Myg1 (melanocyte proliferating gene 1)
- Axin1 (axin 1)
- Brd1 (bromodomain containing 1)
- Pabpc1 (poly(A) binding protein, cytoplasmic 1)
- Pdcd5 (programmed cell death 5)
- Cdca7 (cell division cycle associated 7)
- Rragd (Ras-related GTP binding D)

Genes annotated directly: is active in, ISS; IEA; ISO | located in, ISS; IEA (13):
- Trnt1 (tRNA nucleotidyl transferase, CCA-adding, 1)
- Tasor2 (transcription activation suppressor family member 2)
- Ahdc1 (AT hook, DNA binding motif, containing 1)
- Ints8 (integrator complex subunit 8)
- Wnk1 (WNK lysine deficient protein kinase 1)
- Rnh1 (ribonuclease/angiogenin inhibitor 1)
- Spsb3 (splA/ryanodine receptor domain and SOCS box containing 3)
- Adarb2 (adenosine deaminase, RNA-specific, B2)
- Rbm33 (RNA binding motif protein 33)
- Tssc4 (tumor-suppressing subchromosomal transferable fragment 4)
- Ints15 (integrator complex subunit 15)
- Spindoc (spindlin interactor and repressor of chromatin binding)
- Yars1 (tyrosyl-tRNA synthetase 1)

Genes annotated directly: is active in, IEA; ISO | located in, ISS; IEA; ISO (6):
- Trim26 (tripartite motif-containing 26)
- Ranbp2 (RAN binding protein 2)
- Rrm2 (ribonucleotide reductase M2)
- Armc5 (armadillo repeat containing 5)
- Stub1 (STIP1 homology and U-Box containing protein 1)
- Pak2 (p21 (RAC1) activated kinase 2)

Genes annotated directly: is active in, IEA; ISO | located in, ISS; IEA (4):
- Fbxo24 (F-box protein 24)
- Fbxo3 (F-box protein 3)
- Ints14 (integrator complex subunit 14)
- Polq (polymerase (DNA directed), theta)

Genes annotated directly: is active in, IBA; ISO | located in, IEA (4):
- Zfp764 (zinc finger protein 764)
- Zfp764l1 (zinc finger protein 764 like 1)
- Rnf7l (ring finger protein 7 like)
- Zfp747l1 (zinc finger protein 747 like 1)

Shown not to apply (19):
- Blzf1 : located in, ISO PMID:11739401
- Cdv3 (carnitine deficiency-associated gene expressed in ventricle 3): located in, IDA PMID:12606058
- Cnbp : located in, IDA PMID:7896269
- Cplx3 (complexin 3): located in, IDA PMID:15911881
- Crip3 (cysteine-rich protein 3): located in, IDA PMID:11713292
- Dctpp1 : located in, IDA PMID:19220460
- Eef2 : located in, IDA PMID:12426392
- Fbxw2 (F-box and WD-40 domain protein 2): located in, IDA PMID:11735228
- Fbxw7 : located in, IDA PMID:11735228
- Gm4924 (predicted gene 4924): located in, IDA PMID:16904636
- Ncdn (neurochondrin): located in, ISS
- Neurl1a (neuralized E3 ubiquitin protein ligase 1A): located in, ISO PMID:11585928
- Niban2 : located in, IDA PMID:21148485
- Nlrp12 (NLR family, pyrin domain containing 12): located in, ISO
- Nrbp1 (nuclear receptor binding protein 1): located in, ISO PMID:11956649
- Pif1 : located in, IMP PMID:23275553
- Pik3ap1 (phosphoinositide-3-kinase adaptor protein 1): located in, IDA PMID:11163197
- Prmt8 (protein arginine N-methyltransferase 8): located in, ISS
- Vstm2a (V-set and transmembrane domain containing 2A): located in, ISS

Complexes and other annotated entities (42):
- Caspase-2 complex: located in, IDA PMID:12477715
- WICH chromatin remodelling complex: located in, IDA PMID:11980720
- General transcription factor complex TFIID, Taf4b variant: located in, ISS
- MORF2 histone acetyltransferase complex: located in, ISS
- bZIP transcription factor complex, Atf1-Atf4: located in, NAS PMID:12871976
- Myc-Max transcriptional activator complex: located in, IDA PMID:20434984
- ATR-ATRIP DNA damage-sensing kinase complex: located in, NAS PMID:11721054
- Piccolo NuA4 histone acetyltransferase complex: located in, NAS PMID:14966270
- SIN3A histone deacetylase complex: located in, NAS PMID:28554894
- MCM complex: located in, IEA
- YAP1-TEAD1 transcription factor complex: located in, IDA PMID:19004856
- Methylosome: located in, NAS PMID:11756452
- bZIP transcription factor complex, Cebpb-Ddit3: located in, NAS PMID:8657121
- beta1-catenin - LEF1 complex: located in, IDA PMID:16936075
- c-Myb-C/EBPbeta complex: located in, NAS PMID:20829347
- Nuclear export complex Frat2-Gsk3b: located in, ISS
- SF1-U2AF65 splicing factor complex: located in, NAS PMID:17024186
- CMG helicase complex: located in, NAS PMID:22474384
- SIN3B histone deacetylase complex: located in, NAS PMID:28554894
- Nuclear export complex Frat3-Gsk3b: located in, ISS
- CLOCK-BMAL2 transcription complex: located in, IDA PMID:25961797
- SIN3A histone deacetylase complex, ES cell-specific variant: located in, NAS PMID:28554894
- PCNA homotrimer: located in, IDA PMID:24115439
- WMM N6-adenosine-methyltransferase complex: located in, NAS PMID:29507755
- BRCA1-C complex: located in, NAS PMID:18171670
- Exon junction subcomplex Magohb-Y14: located in, NAS PMID:21289489
- GINS complex: located in, NAS PMID:17467990
- Kinetochore MIS12 complex: located in, NAS PMID:21633384
- CLOCK-BMAL1 transcription complex: located in, IDA PMID:22653727
- CRL4-DDB2 E3 ubiquitin ligase complex, CUL4A variant: located in, NAS PMID:22118460
- MOZ3 histone acetyltransferase complex: located in, ISS
- CRL4-DDB2 E3 ubiquitin ligase complex, CUL4B variant: located in, NAS PMID:22118460
- Exon junction subcomplex magoh-y14: located in, NAS PMID:21289489
- bZIP transcription factor complex, Atf4-Creb1: located in, NAS PMID:12871976
- BTR double Holliday Junction dissolution complex: located in, NAS PMID:23543748
- BRCA1-B complex: located in, NAS PMID:22369660
- MOZ2 histone acetyltransferase complex: located in, ISS
- bZIP transcription factor complex, Cebpa-Ddit3: located in, NAS PMID:8657121
- Kinetochore CCAN complex: located in, NAS PMID:36085283
- MORF3 histone acetyltransferase complex: located in, ISS
- BRCA1-A complex: located in, NAS PMID:20656689
- NuRF chromatin remodeling complex: located in, NAS PMID:14609955

Identifier: GO:0005634
Synonyms: cell nucleus
Parent terms: is a intracellular membrane-bounded organelle
Child terms with annotated genes: nuclear envelope (553); nuclear microtubule (1); nuclear lumen (5894); nuclear inclusion body (13); germ cell nucleus (32); megasporocyte nucleus (1); pronucleus (24); nuclear protein-containing complex (2405)
